Organism: Mus musculus
Source: MSigDB 2026.2.Mm, GO biological process

Members (30):
- Abl1 (Abl proto-oncogene 1, non-receptor tyrosine kinase)
- Atm (ataxia telangiectasia mutated)
- C1qbp (complement component 1, q subcomponent binding protein)
- Cgas (cyclic GMP-AMP synthase)
- Csnk2a1 (casein kinase 2, alpha 1 polypeptide)
- Fancb (Fanconi anemia, complementation group B)
- Fbh1 (F-box DNA helicase 1)
- Fignl1 (fidgetin-like 1)
- Firrm (FIGNL1 interacting regulator of recombination and mitosis)
- Gfi1 (growth factor independent 1 transcription repressor)
- Helb (helicase (DNA) B)
- Kat5 (K(lysine) acetyltransferase 5)
- Klhl15 (kelch-like 15)
- Kmt5a (lysine methyltransferase 5A)
- Mad2l2 (MAD2 mitotic arrest deficient-like 2)
- Parpbp (PARP1 binding protein)
- Pias4 (protein inhibitor of activated STAT 4)
- Plk1 (polo like kinase 1)
- Polq (polymerase (DNA directed), theta)
- Prmt1 (protein arginine N-methyltransferase 1)
- Radx (RPA1 related single stranded DNA binding protein, X-linked)
- Recql5 (RecQ protein-like 5)
- Rif1 (replication timing regulatory factor 1)
- Senp3 (SUMO/sentrin specific peptidase 3)
- Shld1 (shieldin complex subunit 1)
- Shld2 (shieldin complex subunit 2)
- Shld3 (shieldin complex subunit 3)
- Smchd1 (SMC hinge domain containing 1)
- Trp53bp1 (transformation related protein 53 binding protein 1)
- Ubqln4 (ubiquilin 4)

Set: GOBP_NEGATIVE_REGULATION_OF_DOUBLE_STRAND_BREAK_REPAIR_VIA_HOMOLOGOUS_RECOMBINATION
negative regulation of double-strand break repair via homologous recombination
Exact source: GO:2000042
